# thoracic aortic aneurysm

Organism: Saccharomyces cerevisiae S288C
Source: Alliance of Genome Resources disease annotations
Evidence codes: IEA electronic annotation; IMP mutant phenotype; ISS sequence or structural similarity

An aortic aneurysm that is located in the thoracic aorta.

Associated genes (3):
- ACT1 (actin): implicated, IMP PMID:22753406; IMP PMID:38486025; ISS based on ACTA2 (Hsa) PMID:22753406; 1 more | implicated via orthology, IEA based on ACTA2 (Hsa)
- FKH1 (forkhead family transcription factor FKH1): implicated via orthology, IEA based on FOXE3 (Hsa)
- MYO1 (myosin 1): implicated via orthology, IEA based on MYH11 (Hsa)

Identifier: DOID:14004
Synonyms: thoracic aortic aneurysm and aortic dissection; THORACIC AORTIC ANEURYSM OR DISSECTION; Thoracic Aortic Aneurysms; Thoracic Aortic Aneurysms and Aortic Dissections; Thoracic Aortic Aneurysms and Dissections; thoracoabdominal aortic aneurysm
Parent terms: is a aortic aneurysm
